# DNA topoisomerase type II (double strand cut, ATP-hydrolyzing) complex

Organism: Arabidopsis thaliana
Source: Gene Ontology annotations
Aspect: cellular component
Evidence codes: IBA biological aspect of ancestor; IEA electronic annotation; IPI physical interaction; ISS sequence or structural similarity; NAS non-traceable author statement

Complex that possesses DNA topoisomerase II (double strand cut, ATP-hydrolyzing) activity.

Genes annotated directly (9):
- GYRA (DNA GYRASE A): part of, IBA
- TOP6B (topoisomerase 6 subunit B): part of, NAS PMID:17018031; IEA; ISS PMID:11410368
- AT1G60460 (uncharacterized protein): part of, NAS PMID:17018031
- RHL2 (Spo11/DNA topoisomerase VI, subunit A protein): part of, NAS PMID:17018031; IEA
- GYRB1 (DNA gyrase subunit B): part of, IBA
- ATSPO11-1 (Spo11/DNA topoisomerase VI, subunit A protein): part of, NAS PMID:17018031
- BIN4 (double-stranded DNA binding protein): part of, IPI with RHL2 PMID:18055605; IEA; IBA
- SPO11-2 (sporulation 11-2): part of, NAS PMID:17018031
- GYRB2 (DNA GYRASE B2): part of, IBA

Identifier: GO:0009330
Parent terms: is a catalytic complex
